# ZBTB2 (zinc finger and BTB domain containing 2)

Organism: Homo sapiens
Source: ChEA3, Enrichr query co-occurrence library
Content: the 300 genes that most often appear with the factor in gene lists submitted for enrichment analysis

Co-occurring genes (299):
BHLHE40, NCOA3, EGR1, JUN, KLF10, GADD45B, AURKB, HOOK2, FOS, KLF6, ATF3, HHAT, DDIT4, DUSP6, LRIG1, TRAF3, POLR1G, JUNB, MYC, SMAD7, SRCAP, IRS2, DUSP12, PDPK1, GDF15,
IRF2BP2, CCND1, DUSP5, CTDSP2, ZFP36L2, FOSL2, TRIB1, POLR1B, PITRM1, KLF4, ID3, PKN1, ZFP36L1, CDKN1A, LMNB1, ERRFI1, SGK1, PXDN, GADD45A, PHLDA1, CSRNP1, CITED2, IER5, TNFAIP3, SERPINB8,
ID2, ITM2C, HMOX1, BCL6, HNRNPU, ARID5B, SLC38A2, IFRD1, IER2, MIDN, NR4A1, PRNP, NFKBIA, AKAP12, SIRT1, PGAP3, LONP1, VEGFA, PPRC1, ZFP36, ATF4, DDR2, SERTAD1, HIVEP2, TGIF1,
FOXO3, TMPO, NFIL3, NR3C1, HSPH1, HSPA8, GATD3, BRD2, KDM6B, PPP1R15A, SOCS2, PIM3, COLEC11, EFNA2, CCN2, MCM2, RRM2, FOSB, TIPARP, PFKFB3, CEBPB, ID1, ETS1, DNPEP, SLC25A21,
PLK2, GTPBP4, DUSP4, FEM1C, SLC2A1, TXNIP, UBTF, IRF1, EIF1, HECA, BTG2, SLC20A1, MCL1, MAFF, TRIB3, IER3, KLF9, MTHFD1L, GADD45G, ZMIZ1, EPHA2, OSER1, BAZ1A, SPRY2, CISD2,
SPRED2, ARRDC3, HOOK1, SLC3A2, UBC, PMAIP1, HMGB2, KPNA2, KLF3, PIK3R1, CELSR1, SMAD3, FOXN2, RND3, HIVEP1, E2F3, EFNB2, DDX21, DDIT3, NFKB1, CCN1, BEND3, SMIM29, ENC1, PTMA,
BTG1, B3GNT2, RRS1, JAG1, SKIL, TSC22D2, SLC7A5, PMEPA1, BCOR, STC2, ETV5, DNAJB1, MRPS7, EIF5, NUP153, ZFHX3, NR1D2, DHX15, SFPQ, JADE2, BCL3, FANCA, MRPS12, YWHAZ, AGO2,
SESN2, WEE1, PPP1R15B, ZMYND8, ARID1A, LDLR, SOX4, IRF2BPL, LBR, XBP1P1, HSP90AA1, AHNAK, TRIM8, ZHX2, JUND, YY1, BCL2, TNS3, SQSTM1, GDNF, THBS1, HERPUD1, TOB1, ETS2, TBL1XR1,
NR4A2, HMGB1, JADE1, TXNRD1, CSTB, CHD7, ADM, KLF7, USP1, FBXO5, PABPC1, HMGA1, STAT1, ELOVL6, IRS1, PIGU, MDM2, ARID1B, CXXC5, KLF13, RHOB, STK17B, HSPA5, PTP4A1, CHAC1,
ACTB, GNPDA1, JARID2, EPRS1, LMO4, NAB2, TOP2A, NFKBIZ, SLC7A11, NOCT, MCM6, PLK3, MARCKS, DEK, EDN1, HSPA9, MKNK2, FASN, PPIF, UHRF1, ETF1, RUNX1, TFAP4, MAP2K3, RGS2,
KCTD15, NFIC, WDR43, SLC30A1, CDK6, MAT2A, AMOTL2, EGR2, ZSWIM6, EPC1, GNA13, NDRG1, TOB2, MYB, MYH9, XPO1, SP3, FBXO30, ACTN1, TNFRSF12A, FOSL1, SOCS3, CHD6, CCDC86, PLPPR3,
CXCR4, HSPB1, SERTAD2, FKBP5, PTBP1, MYBL2, DHX8, CKS2, MXI1, EHD1, NCOR2, IVNS1ABP, PNRC1, SIN3A, IDI1, DUSP10, CCNA2, RYBP, KLF11, PGF, NEDD4L, INSIG1, PLK1, MKI67
